GSK1010829B
Homo sapiens, Probes & Drugs

Targets (24):
- LYN (LYN proto-oncogene, Src family tyrosine kinase): inhibitor; biochemical pActivity 6.4
- TAOK1 (TAO kinase 1): inhibitor; biochemical pActivity 6.08
- BRAF (B-Raf proto-oncogene, serine/threonine kinase): biochemical pActivity 8.05
- STK3 (serine/threonine kinase 3): inhibitor; biochemical pActivity 5.66
- TAOK2 (TAO kinase 2): inhibitor; biochemical pActivity 5.93
- CSK (C-terminal Src kinase): inhibitor; biochemical pActivity 5.86
- LCK (LCK proto-oncogene, Src family tyrosine kinase): inhibitor; biochemical pActivity 6.74
- STK4 (serine/threonine kinase 4): inhibitor; biochemical pActivity 5.93
- SRC (SRC proto-oncogene, non-receptor tyrosine kinase): inhibitor; biochemical pActivity 6.3
- HCK (HCK proto-oncogene, Src family tyrosine kinase): inhibitor; biochemical pActivity 6.57
- FRK (fyn related Src family tyrosine kinase): inhibitor; biochemical pActivity 6.11
- MAP4K5 (mitogen-activated protein kinase kinase kinase kinase 5): inhibitor; biochemical pActivity 5.67
- RET (ret proto-oncogene): inhibitor; biochemical pActivity 6.41
- FYN (FYN proto-oncogene, Src family tyrosine kinase): inhibitor; biochemical pActivity 6.14
- DDR1 (discoidin domain receptor tyrosine kinase 1): inhibitor; biochemical pActivity 5.99
- EGFR (epidermal growth factor receptor): inhibitor; biochemical pActivity 5.81
- TAOK3 (TAO kinase 3): inhibitor; biochemical pActivity 5.83
- RIPK2 (receptor interacting serine/threonine kinase 2): inhibitor; biochemical pActivity 5.96
- ABL2 (ABL proto-oncogene 2, non-receptor tyrosine kinase): inhibitor; biochemical pActivity 6.29
- TNK1 (tyrosine kinase non receptor 1): inhibitor; biochemical pActivity 6.18
- BTK (Bruton tyrosine kinase): inhibitor; biochemical pActivity 6.3
- YES1 (YES proto-oncogene 1, Src family tyrosine kinase): inhibitor; biochemical pActivity 6.65
- ABL1 (ABL proto-oncogene 1, non-receptor tyrosine kinase): inhibitor; biochemical pActivity 5.83
- RIPK3 (receptor interacting serine/threonine kinase 3): inhibitor; biochemical pActivity 6.26
